Organism: Homo sapiens
Source: miEAA, NPInter mature

microRNAs (19):
- hsa-miR-100-3p
- hsa-miR-1279
- hsa-miR-130a-3p
- hsa-miR-134-5p
- hsa-miR-221-3p
- hsa-miR-222-3p
- hsa-miR-23a-3p
- hsa-miR-23b-3p
- hsa-miR-23c
- hsa-miR-323a-3p
- hsa-miR-374a-3p
- hsa-miR-374b-3p
- hsa-miR-466
- hsa-miR-520c-3p
- hsa-miR-548d-3p
- hsa-miR-557
- hsa-miR-645
- hsa-miR-659-3p
- hsa-miR-7-2-3p

microRNA set: COX15
